Organism: Mus musculus
Source: singleCellBase
Tissue: Blood

Markers, PMID 31949165 (2):
Adipoq, Cxcl12

Cell type: Reticulocytes, Blood
Papers: A Wnt-mediated transformation of the bone marrow stromal cell identity orchestrates skeletal regeneration
